SCRT1 (scratch family transcriptional repressor 1) (part 2 of 4)
Homo sapiens, UniBind robust binding sites

Method: ChIP-seq peaks with a well-placed motif match, within 1000 bases of a transcription start site; from most of the collection's experiments

Genes with a site, most supported first, continued:
CCDC90B, ENSG00000255234, DLG2, AP003128.1, EED, HIKESHI, OR7E2P, ENSG00000255471, FZD4-DT, TMEM135, ENSG00000254843, ENSG00000279341, RAB38, MIR3166, UBTFL10, ENSG00000279438, FAT3, LINC02746, ENSG00000290774, SLC36A4, DEUP1, RN7SL223P, IZUMO1R, MRE11, ANKRD49,
PIWIL4-AS1, ENDOD1, MTMR2, ARHGAP42, ARHGAP42-AS1, CEP126, AP001527.1, BIRC2, ENSG00000288833, TMEM123, TMEM123-DT, LOC102723838, ENSG00000225678, PDGFD, CASP4, MSANTD4, LINC02719, CWF19L2, SLC35F2, ACAT1, AP002433.1, C11orf65, ARHGAP20, RN7SKP273, CRYAB,
C11orf52, DIXDC1, DLAT, RNU6-893P, IL18, LINC02763, RNU7-187P, TTC12, RNU6-1107P, AP002755.1, NXPE4, CADM1, SIDT2, BACE1, IL10RA, IFT46, RNU6-1157P, AP000941.1, RPS25, TRAPPC4, ENSG00000283704, SLC37A4, HYOU1, AP003392.4, HMBS,
DPAGT1, ENSG00000289124, NHERF4, DRC12, LOC124900316, TLCD5, 7SK, ENSG00000289391, MIR100HG, UBASH3B, SCN3B, ESAM-AS1, AP000866.6, ENSG00000149557, PUS3, AP000842.1, VSIG10L2, ST3GAL4, KIRREL3, LINC02098, RPL34P21, AP003486.1, SNX19, AP002856.3, RNU6ATAC12P,
OPCML, AP004606.1, MIR4697, VPS26B, NCAPD3, B3GAT1-DT, ENSG00000256672, AC005293.1, AC005912.2, ENSG00000250770, FGF23, GALNT8, GAU1, LOC390282, KCNA5, AC005906.3, ANO2, CD9, TNFRSF1A, ENSG00000224906, TAPBPL, ENSG00000276718, GAPDH, ENSG00000255966, NOP2,
PIANP, LRRC23, PTPN6, PEX5, AC018653.1, ENSG00000284327, ENSG00000284591, RPS20P29, ENSG00000256171, M6PR, LOC374443, LOC105369728, ENSG00000291107, KLRC1, STYK1, SMIM10L1, AC134349.1, BCL2L14, DUSP16, CREBL2, HEBP1, HTR7P1, AC023790.2, RPS26P46, ENSG00000255749,
WBP11, C12orf60, RERG, PTPRO, EPS8, STRAP, MGST1, LMO3, ENSG00000256211, RPL7P40, ZKSCAN7P1, PYROXD1, LDHB, ENSG00000285854, CMAS, KRAS, ENSG00000255725, RASSF8, AC022509.5, ENSG00000255968, RNA5SP354, FGFR1OP2, C12orf71, BMAL2, PPFIBP1,
MRPS35, ENSG00000256377, RN7SKP15, FAR2, ENSG00000257599, LINC02386, IPO8, AC012673.1, CAPRIN2, ENSG00000256176, RESF1, ENSG00000255760, ENSG00000257094, LOC100420186, FGD4, DNM1L, YARS2, AC087588.3, KIF21A, SLC2A13, LRRK2, LINC01779, CNTN1, PDZRN4, AC090630.1,
GXYLT1, ADAMTS20, EEF1A1P17, PUS7L, IRAK4, TMEM117, ENSG00000258212, NELL2, DBX2, ENSG00000257319, SSBL3P, AC009248.3, SLC38A4-AS1, LOC124902923, PPIAP45, AC004241.3, RPAP3, ENSG00000257433, AC004241.2, VDR, AC121338.2, TMEM106C, ENSG00000279840, SENP1, PFKM,
MIR6505, ASB8, CCDC184, RPS10P20, KANSL2, ADCY6, DDX23, RND1, DRC2, RPL32P27, WNT1, DHH-AS1, TUBA1B, ENSG00000258017, TUBA1A, TUBA1C, ENSG00000258101, TROAP, TROAP-AS1, ENSG00000258104, TMBIM6, NCKAP5L, BCDIN3D-AS1, AQP6, GPD1,
CERS5, LARP4, ATF1, HIGD1C, SLC11A2, SLC4A8, GALNT6, OR7E47P, ENSG00000257649, KRT81, KRT83, AC055736.1, ENSG00000258120, ENSG00000257402, ENSG00000258036, KRT8, KRT18, AC068888.2, SOAT2, ENSG00000257808, ESPL1, PFDN5, SP1, MAP3K12, NPFF,
ATP5MC2, LINC03233, HOXC10, ENSG00000251151, ENSG00000273049, SMUG1, NFE2, ENSG00000289854, PDE1B, MUCL1, TMT1B, ENSG00000289965, RDH5, CD63, CD63-AS1, AC073487.1, ENSG00000257390, RAB5B, ERBB3, PA2G4, AC034102.6, MYL6B, SMARCC2, AC073896.4, RNF41,
ANKRD52, COQ10A, ENSG00000144785, CNPY2, PAN2, ENSG00000274569, AC024884.2, SNORD59A, ATP5F1B, NACA, TAC3, STAT6, ARHGAP9, MARS1, MIR6758, OS9, METTL1, EEF1AKMT3, ENSG00000257921, TSFM, ENSG00000257953, ATP23, LOC101060021, ENSG00000257288, ENSG00000257230,
MON2, AVPR1A, ENSG00000279444, ENSG00000257005, DPY19L2, AC020611.2, TBK1, RASSF3, ENSG00000280320, TBC1D30, LLPH, LLPH-DT, TMBIM4, ENSG00000228144, ENSG00000222744, HELB, LINC02421, ENSG00000279505, RAP1B, ENSG00000289173, NUP107, LOC100507250, MDM2, CPSF6, AC020656.2,
ENSG00000279530, KCNMB4, PTPRB, ENSG00000257302, TSPAN8, ZFC3H1, THAP2, FAABTP, ENSG00000257113, ATXN7L3B, AC025257.1, GLIPR1L2, AC078820.1, ENSG00000198923, AC011611.2, OSBPL8, ENSG00000257526, E2F7, NAV3, AC079362.1, AC027288.1, PAWR, ENSG00000258048, SNRPGP20, LINC01490,
ACSS3, TMTC2, RNU6-977P, LOC101059974, ENSG00000258128, LINC02458, ENSG00000257820, DUSP6, AC010201.3, LINC02392, DCN, AC090049.1, PLEKHG7, ENSG00000270506, AC138123.1, LOC124900325, AC012464.2, PLXNC1-AS1, MIR7844, TMCC3, RPL14P4, AC084879.2, METAP2, USP44, PGAM1P5,
NTN4, LINC02410, SNRPF, SNRPF-DT, LTA4H, ELK3, ENSG00000287454, AC007656.2, ENSG00000273570, ENSG00000275971, MIR135A2, ENSG00000277081, ENSG00000279798, RNU4-41P, LINC02453, ANKS1B, AC078916.1, RPS4XP1, MIR1827, GAS2L3, ENSG00000258230, RPL9P24, ENSG00000281344, ENSG00000257254, STAB2,
NT5DC3, ENSG00000257327, HSP90B1, MIR3652, CHST11, ENSG00000258111, CASC18, ENSG00000289387, AC011595.2, AC011595.1, NUAK1, RFX4, TMEM263-DT, MTERF2, ENSG00000257444, ABTB3, ENSG00000289344, PRDM4, ENSG00000257129, WSCD2, CMKLR1, SELPLG, SSH1, DAO, USP30,
ENSG00000256262, MYO1H, AC084876.1, ANKRD13A, ENSG00000280426, ENSG00000279360, LOC124903099, VPS29, RAD9B, ENSG00000278993, VHRT, MIR6760, ATXN2, ATXN2-AS, ENSG00000257767, ENSG00000257658, RASAL1, AC089999.1, TPCN1, AC089999.2, SLC8B1, ENSG00000276972, ENSG00000257407, MED13L, SPRING1,
AC083806.3, ENSG00000290033, NOS1, AC073864.1, KSR2, AC131159.2, AC131159.1, TMEM233, PRKAB1-AS1, PRKAB1, MIR1178, BICDL1, RPS20P31, PXN, COX6A1, ENSG00000111780, DYNLL1, NRAV, AC069234.2, ACADS, SPPL3, ENSG00000286493, ENSG00000231313, ENSG00000244585, C12orf43,
OASL, LOC124900320, ENSG00000223538, P2RX7, MIR7107, ENSG00000286586, CFAP251, LINC02985, MLXIP, VPS33A, ENSG00000256861, CLIP1, DENR, ABCB9, ENSG00000280120, RILPL2, ENSG00000280300, AC068790.9, ENSG00000279071, ENSG00000279121, ENSG00000279334, SCARB1, LOC121296, RNU1-104P, ENSG00000256643,
PIWIL1, STX2, ENSG00000279581, ENSG00000280002, AC140118.1, AC140118.2, ENSG00000280319, AC131009.3, AC137590.2, EP400P1, ENSG00000279640, AC148477.2, ENSG00000279704, P2RX2, PGAM5, RNA5SP379, GOLGA3, ZNF84, ZNF84-DT, ENSG00000238132, TPTE2-AS1, MPHOSPH8, GJB6, CRYL1, IL17D,
AL161772.1, RNU4-9P, ZDHHC20, MICU2, SACS, SPATA13, ATP12A, AMER2, RNU6-78P, SHISA2, LINC00415, USP12, ENSG00000230641, RPL21, ENSG00000275294, MTIF3, ENSG00000289827, LNX2, ENSG00000186184, GSX1, RNU6-73P, CDX2, FLT1, ENSG00000279393, POMP,
SLC46A3, UBL3, LINC00426, UBE2L5, HMGB1, AL353648.1, ENSG00000290234, RXFP2, ENSG00000237637, N4BP2L1, N4BP2L2, STARD13, STARD13-AS, AL139081.1, AL139383.1, NBEA, H2ACP1, TRPC4, ENSG00000287477, ENSG00000235550, COG6, ENSG00000215483, FOXO1, SUGT1P3, ENSG00000229473,
OR7E155P, RNU6-74P, ENSG00000276569, RPL36P19, ENSG00000226519, SMIM2-AS1, ENSG00000139656, TSC22D1, ENSG00000225727, ZC3H13, CPB2-AS1, ESD, AL138962.1, MED4, FNDC3A, AL161421.1, PHF11, KPNA3, AL136301.1, SPRYD7, KCNRG, ENSG00000277752, RNA5SP28, ENSG00000186047, RNASEH2B,
PRELID3BP2, NEK5, LOC101929657, NEK3, MRPS31P5, CKAP2, CKAP2-DT, ENSG00000237092, AL356295.1, PCDH17, AL159156.1, ENSG00000223815, DIAPH3, LINC00383, ATXN8OS, RPL21P109, ENSG00000289644, LMO7-AS1, ENSG00000224933, SCEL-AS1, RNY3P7, RBM26, LINC01038, ENSG00000226683, ENSG00000224188,
ENSG00000288038, ENSG00000226370, ENSG00000225530, ENSG00000235879, MIR17HG, MIR20A, MIR18A, MIR19A, MIR17, GPC6, AL354811.1, ENSG00000289878, GPR180, LINC00391, UGGT2, HS6ST3, IPO5, ENSG00000260992, RPS6P23, UBAC2, UBAC2-AS1, GPR183, CLYBL, ITGBL1, FGF14-IT1,
FGF14-AS2, ERCC5, AL137246.2, ARGLU1, ENSG00000272274, LINC00676, RPL21P107, ANKRD10, ENSG00000225760, LINC00354, ATP11A, ENSG00000274922, MCF2L, F7, LDHBP1, AL136221.1, ATP4B, LINC00452, CFAP97D2, CHAMP1, OR11H13P, ENSG00000290703, OR11H5P, AL356019.2, TTC5,
AL356019.1, CCNB1IP1, TEP1, RNA5SP382, KLHL33, PIP4P1, PNP, RNASE9, RNASE12, ENSG00000259144, RNASE6, AL355922.4, SLC39A2, LOC101929718, NDRG2, AL161668.4, RN7SL650P, TRAV1-1, ENSG00000256350, TRAV10, TRAV9-2, TRAV8-6, TRDJ1, TRDD3, ENSG00000211829,
TRAJ58, TRAJ47, TRAJ46, TRAJ43, TRAJ42, TRAJ41, TRAJ32, TRAJ31, ABHD4, AC243965.2, OR6E1P, LOC100421646, RBM23, ENSG00000237054, PSMB5, BCL2L2, PPP1R3E, BCL2L2-PABPN1, IL25, AL132855.1, THTPA, JPH4, RNA5SP383, TM9SF1, ENSG00000288820,
GMPR2, NEDD8, NEDD8-MDP1, RABGGTA, AL096870.6, CIDEB, LTB4R, LTB4R2, ENSG00000258973, LOC124903413, NFATC4, KHNYN, CBLN3, LINC02293, ENSG00000258282, ENSG00000257126, HEATR5A, HEATR5A-DT, GPR33, AL163973.3, NUBPL, ENSG00000257155, RNU6-7, AL161665.2, LOC100533787,
NPAS3, SRP54, ENSG00000258704, PSMA6, RPLP0P3, NFKBIA, EWSR1P2, AL133304.2, ENSG00000290759, PAX9, AL121790.2, FOXA1, MIA2, FBXO33, TOGARAM1, PRPF39, PRPF39-DT, MIS18BP1, RPL13AP2, ENSG00000258381, ENSG00000214900, SOS2, ATL1, LOC105370489, NIN,
AL133485.3, FRMD6, ENSG00000258537, OR7E105P, STYX, FERMT2, AL352979.4, ENSG00000258993, AL365295.1, LINC02331, MIR5580, CNIH1, SAMD4A, MIR4308, FDPSP3, GCH1, AL158801.3, KTN1, NAA30, SLC35F4, ENSG00000258856, RNU6-341P, ARID4A, PSMA3-AS1, RTN1,
PCNX4, PCNX4-DT, MNAT1, RNU6-398P, HIF1A, ENSG00000258777, ENSG00000186369, AL390816.2, ENSG00000270852, RNU6-597P, WDR89, LOC105370532, SYNE2, ESR2, AL161756.1, MTHFD1, ENSG00000234911, PLEKHG3, FUT8, RPL21P8, ENSG00000224861, LINC02290, CCDC196, GARIN2, ATP6V1D,
EIF2S1, PIGH, VTI1B, EXD2, AL157996.2, RPL24P3, SMOC1, PCNX1, AC004825.2, SIPA1L1, AC004828.1, PSEN1, AC005280.2, ENSG00000285006, ACOT6, PTGR2, ENSG00000258653, MIR4709, NPC2, ENSG00000258425, YLPM1, AL049780.1, ACYP1, ZC2HC1C, TMED10,
AL691403.2, ENSG00000258740, TTLL5, ERG28, VASH1, AF111169.1, RN7SKP17, ENSG00000243225, RN7SL356P, ENSG00000212371, ENSG00000258917, DIO2, DIO2-AS1, STON2, ENSG00000258675, ENSG00000258743, AL355095.1, AL161753.1, GALC, EML5, AL161662.1, NRDE2, AL512791.1, RNU7-30P, DGLUCY,
AL135818.2, AL121839.2, CPSF2, NDUFB1, ENSG00000258595, UBR7, GON7, FAM181A, FAM181A-AS1, CCDC197, IFI27L1, SERPINA10, SERPINA1, ENSG00000289541, SERPINA12, SERPINA4, SERPINA5, SERPINA13P, LOC124903372, ENSG00000259084, ENSG00000275033, TUNAR, AK7, ENSG00000223299, VRK1,
ENSG00000258511, EML1, RPS2P3, MIR6764, BEGAIN, AL163974.1, MEG3, ENSG00000225746, RTL1, SNORD114-16, SNORD114-17, MIR300, MIR376A1, ENSG00000223403, DIO3OS, ENSG00000259161, ZNF839, EXOC3L4, ENSG00000288610, TNFAIP2, ENSG00000259717, ENSG00000289917, SNORA28, RNU7-160P, LOC124900347,
PPP1R13B, PPP1R13B-DT, KIF26A, ENSG00000258748, ENSG00000289840, INF2, PACS2, BRF1, ENSG00000279495, MTA1, MTA1-DT, CRIP2, ENSG00000230157, IGHD, IGHJ1P, IGHD7-27, ENSG00000289536, IGHD2-8, ENSG00000288730, IGHV7-4-1, IGHV2-5, IGHVIII-5-1, IGHV1-18, IGHV7-27, IGHV7-34-1,
IGHV1-46, IGHV7-56, IGHV1-58, IGHVII-65-1, ENSG00000253820, IGHVIII-67-2, IGHVIII-67-4, IGHV3-72, IGHV3-73, IGHV4-80, IGHV7-81, GABRB3, GABRG3-AS1, ENSG00000271616, ENSG00000291258, ENSG00000252868, LCIIAR, LOC100288637, ENSG00000103832, FAN1, ENSG00000259720, LINC02352, FMN1, ENSG00000259505, AVEN,
KATNBL1, EMC4, ACTG1P15, ZNF770, ENSG00000261635, TPST2P1, LINC01852, TSLIG3B, ENSG00000259192, AC116158.2, AC022929.2, LOC105370777, ENSG00000259389, ENSG00000279537, RPLP0P10, AC020658.2, INAFM2, CCDC32, DLL4, CHAC1, ENSG00000259521, AC020661.4, INO80, OIP5-AS1, OIP5,
NUSAP1, LOC105370791, PLA2G4B, PLA2G4E, ENSG00000260490, CCNDBP1, LOC124903478, TUBGCP4, ZSCAN29, MAP1A, FRMD5, AC090519.2, CTDSPL2, ENSG00000259595, PATL2, SORD, AC051619.7, AC051619.8, AFG2B, ENSG00000259354, LOC124900371, ENSG00000259572, SLC12A1, MYEF2, CTXN2,
ENSG00000259670, GALK2, COPS2, ENSG00000259467, AC022306.3, FGF7, SLC27A2, AC073964.1, MIR4713, GLDN, ENSG00000259678, LYSMD2, TMOD2, AC026770.1, RNU6-90P, ATOSA, DNAAF4, DNAAF4-CCPG1, PRTG, RFX7, TCF12, ENSG00000285253, TCF12-DT, ENSG00000289948, AC084781.1,
ICE2, RORA-AS1, C2CD4B, ENSG00000291297, ENSG00000291020, ENSG00000166104, TLN2-AS2, TPM1, ENSG00000259498, FBXL22, USP3-AS1, ENSG00000239465, ENSG00000259635, AC069368.2, UBAP1L, PARP16, IGDCC4, MEGF11, DIS3L, DIS3L-AS1, RPL9P25, MAP2K1, SNAPC5, MIR4512, ENSG00000259246,
SMAD3, ENSG00000259347, AAGAB, IQCH, CALML4, ENSG00000260602, FEM1B, ENSG00000260657, AC027237.4, ENSG00000245750, RNU6-745P, LINC02205, SALRNA2, UACA, THAP10, LRRC49, AC064799.2, ENSG00000260037, SENP8, PKM, CELF6, ARIH1, ENSG00000261423, HCN4, INSYN1,
LOXL1, STOML1, ENSG00000287543, CCDC33, CCDC33-AS1, PPIAP46, UBL7, UBL7-DT, ENSG00000261606, SCAMP2, AC113208.5, NIFKP4, AC105137.2, SIN3A, SNX33, IMP3, ENSG00000187812, ENSG00000291009, HMG20A, LOC101929457, LINGO1-AS1, ENSG00000280359, ENSG00000290664, RN7SL214P, AC104758.4,
ENSG00000291296, AC090607.4, ENSG00000259413, IREB2, CHRNB4, LOC646938, CTSH, ZFAND6, ARNT2, ARNT2-DT, LOC128071545, GOLGA6L9, AP3B2, SNHG21, AC105339.6, FSD2, WHAMM, RAMAC, ADAMTSL3, ENSG00000259404, ENSG00000259609, ENSG00000291062, ENSG00000259683, RN7SL417P, ENSG00000259570,
UBE2Q2P1, LINC00933, ENSG00000291028, ZSCAN2, ENSG00000176700, ENSG00000291159, AC115102.1, ENSG00000259317, ENSG00000291212, RNU7-79P, ENSG00000259544, KLHL25, RNU6-231P, AGBL1, LINC01586, MIR1179, RNU7-195P, TICRR, MESP1, ENSG00000259441, ENSG00000280377, ZNF710-AS1, U7, IDH2, ENSG00000259685,
GDPGP1, CIB1, ENSG00000284626, TTLL13, ENSG00000261147, ENSG00000214433, RN7SL736P, ZNF774, BLM, HDDC3, ENSG00000258665, ENSG00000275929, AC116903.1, C15orf32, LOC104613533, ENSG00000272888, ENSG00000288872, ENSG00000258611, ENSG00000258754, ENSG00000258570, AC009432.1, AC012409.3, NR2F2-AS1, RPL31P55, AC087477.4,
ENSG00000251209, AC022523.1, PGPEP1L, LUNAR1, SYNM, ENSG00000259475, TTC23-AS1, TTC23, LYSMD4, RN7SL484P, ENSG00000259655, ENSG00000259356, CERS3, LRRK1, ALDH1A3-AS1, CHSY1, OR4F15, POLR3K, SNRNP25, HBAP1, MRPL28, ENSG00000261691, METTL26, WDR90, ENSG00000228201,
RHBDL1, JMJD8, ANTKMT, CIAO3, MIR662, ENSG00000279136, GNG13, AC009041.3, SSTR5, TPSG1, AC120498.10, PRSS29P, UBE2I, BAIAP3, TSR3, GNPTG, TMEM204, IFT140, ENSG00000280327, CRAMP1, JPT2, LINC00254, ENSG00000289722, HS3ST6, SNORA10,
SNORA64, GFER, NHERF2, PKD1, MIR3180-5, RAB26, PGP, DNASE1L2, AC009065.1, RNPS1, ENSG00000260778, RPS16P7, MIR6767, NTN3, AC106820.4, TBC1D24, ENSG00000260272, ENSG00000279520, AMDHD2, CEMP1, PDPK1, ENSG00000260565, KCTD5, ENSG00000279901, EIF1P4,
ENSG00000289222, KREMEN2, PAQR4, AC004233.3, CLDN9, ZNF205, OR1F2P, ZNF263, ZNF75A, NAA60, ZNF597, ENSG00000263212, MIR6126, AC004494.1, SLX4, DPPA3P6, AC005736.2, LINC01569, ENSG00000288935, CDIP1, DNAAF8, ANKS3, ENSG00000285952, UBN1, GLYR1,
C16orf89, EEF2KMT, AC026458.2, ENSG00000285567, TMEM114, METTL22, ENSG00000279357, ENSG00000140650, TMEM186, CARHSP1, CARHSP1-DT, USP7, USP7-AS1, AC087190.2, AC087190.1, RPL21P119, ATF7IP2, AC027277.2, AC007014.1, TXNDC11, ENSG00000262420, GSPT1, UBL5P4, LOC124900383, AC010333.1,
ERCC4, AC130650.2, MRTFB, ENSG00000262470, AC130650.1, CEP20, AC009152.1, ENSG00000261759, SYT17, ENSG00000280265, ENSG00000259925, TMC5, AC130456.4, AC130456.5, CCP110, THUMPD1, REXO5, ERI2, AF001550.1, CRYM, ENSG00000257403, SMG1P3, ENSG00000291073, AC005632.3, PDZD9,
POLR3E, ENSG00000260905, USP31, LINC01567, LINC02175, KATNIP, GTF3C1, AC016597.2, ATXN2L, AC145285.6, SH2B1, TUFM, MVP, ENSG00000238045, CDIPT, KCTD13, ENSG00000247735, ALDOA, AC093512.1, AC012645.4, CORO1A, ENSG00000261416, AC106782.5, ENSG00000280137, ZNF771,
SNORA80C, ITGAL, RPL7L1P16, ENSG00000261680, ENSG00000288983, ENSG00000260899, TMEM265, RNF40, CFAP119, SETD1A, AC135048.3, HSD3B7, ZNF646, KAT8, AC135050.5, PRSS36, COX6A2, AC026471.5, ZNF843, ARMC5, TGFB1I1, ENSG00000260472, AGGF1P9, ENSG00000214581, ENSG00000287163,
AC018558.3, ENSG00000261782, ENSG00000261239, AC092368.3, HDIP1, ENSG00000260889, ENSG00000261725, DNAJA2, DNAJA2-DT, LOC100420642, ABCC12, SIAH1, AC026470.3, AC026470.2, N4BP1, ENSG00000289119, SYNAGE, ZNF423, ADCY7, BRD7, AC007493.2, LOC102723323, TOX3, CHD9, RBL2,
AKTIP, ENSG00000287909, ENSG00000280392, AC007496.1, ENSG00000245694, IRX5, ENSG00000289307, AC109462.1, MMP2, SLC6A2, OGFOD1, NUDT21, MT4, MT1H, NLRC5, AC023825.2, PSME3IP1, CCDC102A, MIR6772, LOC388282, CNGB1, MMP15, CSNK2A2, GINS3, AC009118.2,
RPL12P36, AC022164.1, RNA5SP428, AC010542.2, TK2, AC010542.4, CMTM3, CMTM4, DYNC1LI2, CES4A, CBFB, TRADD, FBXL8, MATCAP1, ELMO3, ENSG00000280163, PLEKHG4, AC027682.2, AC027682.3, ENSG00000280214, CTCF, CARMIL2, TSNAXIP1, RANBP10, NRN1L,
PSMB10, ENSG00000289991, DUS2, DDX28, MIR6773, SLC7A6OS, PRMT7, TMED6, ENSG00000259900, AC012321.1, NQO1, NQO1-DT, EXOSC6, FCSK, ENSG00000221514, IL34, VAC14, TAT-AS1, MARVELD3, IST1, ENSG00000280092, ENSG00000279591, FA2H, WDR59, CTRB1,
LOC100506281, BCAR1, LOC124900382, TMEM170A, ENSG00000261717, ENSG00000291051, MON1B, SYCE1L, ENSG00000278862, VAT1L, AC079414.1, WWOX-AS1, ENSG00000280115, AC009145.3, AC108097.1, ENSG00000259867, LINC01227, AC099313.1, CDYL2, ATMIN, C16orf46, ENSG00000245059, AC092718.9, BCO1, ENSG00000279294,
ENSG00000279681, CMIP, AC099524.1, ENSG00000197943, AC092142.2, SDR42E1, AC099506.3, CEDORA, SLC38A8, MBTPS1, ENSG00000260018, HSDL1, DNAAF1, AC022165.1, USP10, GSE1, RN7SL381P, RNU1-103P, ENSG00000268804, AC092723.5, ENSG00000279604, LINC02188, ENSG00000280419, NR3C1P1, JPH3,
LOC124903750, MIR6775, BANP, CBFA2T3, CDH15, ANKRD11-AS3, ANKRD11, CMPK1P2, ENSG00000197912, ANKRD11-DT, RPL13, ENSG00000200084, SPATA2L, VPS9D1-AS1, VPS9D1, ZNF276, LINC02193, DOC2B, ENSG00000262920, VPS53, ABR, CRK, MYO1C, RILP, SERPINF1,
ENSG00000262445, RTN4RL1-AS1, RTN4RL1, ENSG00000279040, ENSG00000279340, ENSG00000275084, AC006435.3, MNT, MIR6776, RAP1GAP2, OR1A2, OR1E2, TRPV3, ENSG00000263312, GGT6, AC118754.2, CHRNE, ENO3, USP6, SMIM48, ENSG00000282980, LOC124903903, LOC105371509, KIAA0753, LOC122526780,
TXNDC17, ENSG00000215067, ENSG00000279812, ACADVL, DLG4, PHF23, ELP5, CTDNEP1, TMEM95, AC026954.3, TMEM102, CHRNB1, TNFSF13, AC016876.3, ENSG00000277957, CD68, TP53, DNAH2, ENSG00000288748, ENSG00000288929, RNF227, VAMP2, ENSG00000263620, SNORD118, ENSG00000279152,
AC135178.6, RNF222, CCDC42, SPDYE4, PIK3R5, USP43, AC118755.2, GAS7, RPS27AP1, AC002347.2, ENSG00000279542, PIRT, ENSG00000284876, RPL21P122, ENSG00000263648, MYOCD, ARHGAP44, ARHGAP44-AS1, AC013248.1, RPL23AP76, CDRT8, MIR4731, PMP22, AC005703.2, AC005703.4,
ZNF286A, ENSG00000255104, AC002553.1, UBB, TRPV2, AC093484.2, LRRC75A, ZNF287, ENSG00000290698, MPRIP, PLD6, AC020558.1, ENSG00000273948, ENSG00000274836, ALKBH5, AC087164.1, MIR6778, ENSG00000290658, ENSG00000154874, ENSG00000291090, TBC1D28, FOXO3B, ZNF286B, PRPSAP2, EPN2,
B9D1, AC124066.1, MFAP4, SLC47A1P1, AC025627.1, ALDH3A2, AC115989.1, AC005722.4, SPECC1-DT, ENSG00000264874, ENSG00000226521, ENSG00000290430, AC090774.2, ENSG00000266009, TMEM11, TMEM11-DT, MAP2K3, ENSG00000266736, RPL34P31, LINC03146, SYPL1P2, KSR1, LYRM9, ENSG00000266202, PYY2,
H3P41, SLC13A2, FOXN1, UNC119, ENSG00000265168, ALDOC, SPAG5, ENSG00000227543, BLTP2, SUPT6H, SDF2, AC024267.3, FLOT2, AC024267.6, LOC100421028, ANKRD13B, AC104564.4, CORO6, LOC100421100, LOC124900394, RPL9P30, SSH2, EFCAB5, AC104984.1, ENSG00000266120,
BLMH, CPD, AC005562.1, ENSG00000248121, ENSG00000290395, ATAD5, TEFM, RNF135, AC138207.4, ENSG00000264148, ENSG00000266865, LOC107984974, RAB11FIP4, AC007923.4, ENSG00000265293, AC005899.5, AC005899.7, ENSG00000280349, AC024610.2, ASIC2, ENSG00000265614, ENSG00000264174, AC022903.1, CCT6B, ZNF830,
RFFL, SLFN5, AC022916.1, ENSG00000289211, LOC101060119, ENSG00000267315, ENSG00000267648, TAF15, CCL5-AS1, HEATR9, RDM1, ENSG00000275944, CCL18, CCL3-AS1, AC243830.3, ACACA, TADA2A, AC243654.1, LOC101929494, SRCIN1, MIR4734, AC006449.6, MIR4726, LOC105371762, PIP4K2B,
SNORA21, SNORA21B, ENSG00000244086, ENSG00000266101, FBXL20, PPP1R1B, PGAP3, ERBB2, GRB7, IKZF3, ORMDL3, LRRC3C, AC090844.2, MIR6884, MIR6867, RNA5SP441, TOP2A, RPL23AP75, IGFBP4, CCR7, KRT20, KRT40, KRTAP1-4, KRTAP1-1, KRTAP4-7,
KRTAP4-8, KRTAP4-6, KRTAP4-3, KRTAP4-1, KRTAP9-3, LOC100505782, KRT37, ENSG00000236473, KRT19, EIF1, JUP, NT5C3B, ENSG00000267261, ENSG00000267658, AC099811.4, AC099811.1, STAT5B, AC099811.5, AC067852.3, NAGLU, ENSG00000266929, MLX, HMGB3P27, ATP5MGP7, AC100793.2,
RAMP2, AOC2, AOC3, RNU6-287P, LINC00910, ENSG00000288909, DUSP3, ENSG00000267604, MPP3, FAM215A, LSM12, RN7SL507P, ENSG00000267750, AC103703.1, GPATCH8, DBF4B, AC005180.1, GJC1, KIF18B, ENSG00000267334, ENSG00000289024, ENSG00000291175, ENSG00000204652, LINC02210, ENSG00000264589,
MAPT-IT1, RPRML, ENSG00000291209, AC002558.3, MYL4, ITGB3, ENSG00000259753, ENSG00000228782, ENSG00000291120, NPEPPS, TBKBP1, TBX21, AC018521.6, PNPO, ENSG00000234494, ENSG00000263798, AC018521.2, RNU6-1201P, SKAP1-AS2, HOXB3, AC103702.1, HOXB6, ENSG00000244649, LINC03057, MIR3185,
LOC124900395, ENSG00000248895, SNF8, ENSG00000289021, AC091180.5, NGFR, ENSG00000279036, NXPH3, SPOP, ITGA3, PICART1, PDK2, AC002401.4, TMEM92, EME1, RSAD1, ENSG00000278963, MIR8059, ENSG00000248702, TOM1L1, COX11, STXBP4, HLF, TMEM100, ANKFN1,
C17orf67, ENSG00000262408, TRIM25, AC015912.3, ENSG00000262623, SCPEP1, RNF126P1, MSI2, CUEDC1, AC015813.4, RAD51C, TRIM37, LOC124904039, MIR454, PRR11, SKA2, ENSG00000265415, GDPD1, ENSG00000267318, RPL32P32, AC005901.1, MED13, LOC100996361, MRC2, LOC107985020,
AC080038.2, ENSG00000264907, ENSG00000272164, AC006270.1, AC005828.3, AC005828.4, ACE, ENSG00000264813, TACO1, STRADA, CCDC47, DDX42, PSMC5, ERN1, ENSG00000289957, ENSG00000266155, ENSG00000272346, ENSG00000280299, RGS9, LINC02563, AXIN2, ENSG00000271587, CEP112, APOH, ENSG00000264630,
ENSG00000289587, CACNG5, LOC101928045, RPL17P41, BPTF, ENSG00000237854, LOC124904048, ENSG00000291214, AC005332.5, ARSG, LINC01482, MIR4524B, MIR4524A, MAP2K6, ENSG00000267184, LINC01497, ENSG00000230258, KCNJ2, KCNJ2-AS1, ENSG00000289371, ENSG00000228639, LINC01152, LINC02097, ENSG00000288605, LOC105371887
